Organism: Homo sapiens
Source: Harmonizome dataset Pathway Commons Protein-Protein Interactions
Set type: interacting protein
Association: protein-protein associations from low-throughput or high-throughput protein-protein interaction data
Measurement: association by data aggregation

Genes (5):
- CASK (calcium/calmodulin dependent serine protein kinase)
- IKBKE (inhibitor of nuclear factor kappa B kinase subunit epsilon)
- RFXANK (regulatory factor X associated ankyrin containing protein)
- TSPYL2 (TSPY like 2)
- UBC (ubiquitin C)

Gene list: TBR1
T-box, brain, 1. This gene is a member of a conserved family of genes that share a common DNA-binding domain, the T-box. T-box genes encode transcription factors involved in the regulation of developmental processes. A similar protein has been disrupted in mice and shown to be critical for early cortical development, and causes loss of projection neurons in the olfactory bulbs and olfactory cortex. The C-terminal region this similar protein was found to be necessary and sufficient for association with the guanylate kinase domain of calcium/calmodulin-dependent serine protein kinase. [provided by RefSeq, Jul 2008] (NCBI Entrez Gene Database, 10716)
Link: http://www.ncbi.nlm.nih.gov/gene/10716
